Disease: Luo-Schoch-Yamamoto syndrome
Species: Rattus norvegicus
Database: Alliance of Genome Resources disease annotations
Description: A autosomal dominant intellectual developmental disorder characterized by global developmental delay and impaired intellectual development apparent from infancy that has material basis in heterozygous mutation in the RNF2 gene on chromosome 1q25.
Identifier: DOID:0070416
Synonyms: LUSYAM; RNF2-ASSOCIATED NEURODEVELOPMENTAL CONDITION
Parent terms: is a autosomal dominant intellectual developmental disorder
Evidence codes: IEA electronic annotation

Associated genes (2):
- Ring1 (ring finger protein 1): implicated via orthology, IEA based on Sce (Dme)
- Rnf2 (ring finger protein 2): implicated via orthology, IEA based on RNF2 (Hsa), Sce (Dme)
